Atuveciclib
Homo sapiens, Probes & Drugs

Targets (29):
- ABL2 (ABL proto-oncogene 2, non-receptor tyrosine kinase): biochemical pActivity 5.55
- CAMK2B (calcium/calmodulin dependent protein kinase II beta): biochemical pActivity 5.78
- CAMK2D (calcium/calmodulin dependent protein kinase II delta): biochemical pActivity 5.48
- CAMK2G (calcium/calmodulin dependent protein kinase II gamma): biochemical pActivity 5.68
- CAMKK2 (calcium/calmodulin dependent protein kinase kinase 2): biochemical pActivity 5.92
- CCNA1 (cyclin A1): biochemical pActivity 6.01
- CCNA2 (cyclin A2): biochemical pActivity 6.01
- CCNB1 (cyclin B1): biochemical pActivity 5.96
- CCNE1 (cyclin E1): biochemical pActivity 6.0
- CCNE2 (cyclin E2): biochemical pActivity 6.0
- CCNK (cyclin K): cellular pActivity 6.82
- CCNT1 (cyclin T1): biochemical pActivity 7.89; cellular pActivity 7.89
- CDK1 (cyclin dependent kinase 1): biochemical pActivity 5.96
- CDK2 (cyclin dependent kinase 2): biochemical pActivity 6.16
- CDK3 (cyclin dependent kinase 3): biochemical pActivity 6.05
- CDK5 (cyclin dependent kinase 5): biochemical pActivity 5.8
- CDK5R1 (cyclin dependent kinase 5 regulatory subunit 1): biochemical pActivity 5.8
- CDK9 (cyclin dependent kinase 9): inhibitor; biochemical pActivity 7.15; cellular pActivity 6.28
- EPHA1 (EPH receptor A1): biochemical pActivity 5.76
- EPHB1 (EPH receptor B1): biochemical pActivity 5.69
- FGR (FGR proto-oncogene, Src family tyrosine kinase): biochemical pActivity 5.11
- GSK3A (glycogen synthase kinase 3 alpha): biochemical pActivity 7.35
- GSK3B (glycogen synthase kinase 3 beta): biochemical pActivity 7.06
- IRAK1 (interleukin 1 receptor associated kinase 1): biochemical pActivity 5.26
- LYN (LYN proto-oncogene, Src family tyrosine kinase): biochemical pActivity 5.45
- MAP3K9 (mitogen-activated protein kinase kinase kinase 9): biochemical pActivity 5.52
- MAPK15 (mitogen-activated protein kinase 15): biochemical pActivity 5.58
- SRC (SRC proto-oncogene, non-receptor tyrosine kinase): biochemical pActivity 5.28
- YES1 (YES proto-oncogene 1, Src family tyrosine kinase): biochemical pActivity 5.83
